Paroxetine hydrochloride
Homo sapiens, DSigDB

Evidence: approved drug, PubChem bioassay activity

Targets (20):
- ADRB2 (adrenoceptor beta 2)
- ATXN2 (ataxin 2): Potency 39.8107 uM
- BARD1 (BRCA1 associated RING domain 1)
- BRCA1 (BRCA1 DNA repair associated)
- CHRM4 (cholinergic receptor muscarinic 4)
- CHRM5 (cholinergic receptor muscarinic 5)
- CYP3A4 (cytochrome P450 family 3 subfamily A member 4): Potency 15.8489 uM
- GLP1R (glucagon like peptide 1 receptor): Potency 8.9125 uM
- IDH1 (isocitrate dehydrogenase (NADP(+)) 1): Potency 16.3601 uM
- IL1B (interleukin 1 beta)
- KCNH2 (potassium voltage-gated channel subfamily H member 2): Potency 8.9125 uM
- MDM2 (MDM2 proto-oncogene)
- MDM4 (MDM4 regulator of p53)
- MLLT3 (MLLT3 super elongation complex subunit): AC50_uM 13.6 uM
- MPHOSPH8 (M-phase phosphoprotein 8): Potency 35.4813 uM
- OXTR (oxytocin receptor)
- SLC6A4 (solute carrier family 6 member 4)
- TDP1 (tyrosyl-DNA phosphodiesterase 1): Potency 7.3078 uM; Potency 8.1995 uM
- THPO (thrombopoietin): Potency 12.5893 uM
- TP53 (tumor protein p53): Potency 12.5893 uM
